# cinnamic acid catabolic process

Organism: Candida albicans SC5314
Source: Gene Ontology annotations
Aspect: biological process
Evidence codes: IBA biological aspect of ancestor

The chemical reactions and pathways resulting in the breakdown of cinnamic acid, 3-phenyl-2-propenoic acid.

Genes annotated directly (1):
- CAALFM_C603620CA (putative phenylacrylic acid decarboxylase): involved in, IBA

Identifier: GO:0046281
Synonyms: cinnamic acid breakdown; cinnamic acid catabolism; cinnamic acid degradation; cinnamylic acid catabolic process; cinnamylic acid catabolism; phenylacrylic acid catabolic process
Parent terms: is a cinnamic acid metabolic process; is a phenylpropanoid catabolic process; is a monocarboxylic acid catabolic process; is a olefinic compound catabolic process
